LINC02755
Homo sapiens, Enrichr library lncHUB lncRNA Co-Expression

Set type: genes whose expression correlates most with the named gene across public RNA-seq samples
Resource: https://amp.pharm.mssm.edu/lnchub/

Genes (100):
AKR1B1, ALKAL2, AMHR2, ANKDD1A, ANO4, AS3MT, ASB4, ASH2L, BORCS7-ASMT, C2CD2, CBLN3, CCDC69, CCN3, CDKN1C, CIB4, CIMIP2B, CLRN1, CSDC2, CYB5B, CYP11A1, CYP11B1, CYP11B2, CYP17A1, CYP21A2, DBP,
DLK1, EBP, EDA, EML6, ERG28, FAM43B, FDX1, FDXR, FLYWCH2, GML, GNPTG, GRAMD1B, GRPEL1, GSTA3, HSD3B2, ING2, INHA, IZUMO1, KCNA4, KCNK3, KLHDC8B, LAMC3, LONP1, MAMSTR, MAP3K15,
MC2R, MCF2, MERTK, MGARP, MSMO1, MVK, MYBPC3, NAALAD2, NDN, NDUFC1, NPTX2, NR0B1, NR5A1, NRN1L, PDE2A, PEBP1, PEG3, PLBD2, PPP1R14A, PRKACA, QPCT, REXO1, RIMS2, RUNDC3B, SCARB1,
SERPINA5, SGSH, SH3BP5, SHISA8, SHOC1, SIGLEC11, SLC4A3, SLC8B1, SMIM10L2A, SOAT1, SPMIP5, SRRM3, STAR, SULT2A1, TAFA4, TBX3, TMEM120A, TMEM266, TMEM52, TNXB, TUBB4A, WHRN, ZDHHC19, ZNF275, ZNF836
